Gene list: LMO7-AS1
Species: Homo sapiens
Database: Enrichr library lncHUB lncRNA Co-Expression
Set type: genes whose expression correlates most with the named gene across public RNA-seq samples
Resource: https://amp.pharm.mssm.edu/lnchub/

Genes (100):
ALG5 ANAPC15 AP1M2 APRT ARPC5L ATP5IF1 ATP5MC1 ATP5MJ ATP5MK AURKAIP1 BANF1 BCL7C C11orf98 CCDC73 CCNQ CDC26 CHCHD1 CLTA COA8 COMMD6 COMTD1 COX5B COX6B1 CRB3 DPY30
DRAP1 DUOXA1 EBPL EIF2S2 EIF6 ELMO3 ERP44 EXOSC1 FAM174C ISCA2 ITPA KDF1 LCN12 LSMEM2 MACROD1 MCTS1 MED4 METTL5 MICOS10 MPG MRPL11 MRPL22 MRPL40 MRPL48 MRPL52
MRPL57 MRPS15 MRPS31 NDUFA12 NDUFB2 NOP10 NUDT14 NXT1 PBDC1 PEF1 PLEK2 POMP PPIH PPP1R14B PRDX5 PRRG2 PSMB1 PTTG1 RBIS ROMO1 RPL21 RPL24 RPL27A RPL35 RPL39
RPP21 RPP38 SELENOH SF3B6 SLIRP SNRPG SURF2 SWI5 TMEM223 TOMM20L TOMM5 TPMT TRAPPC3 TSLIG1 TSTD1 UBAC2 UCHL3 UQCC2 UQCC3 UQCC5 UXT ZFAND2B ZNF524 ZNF593 ZNHIT2
